regulation of transcytosis
Mus musculus, Gene Ontology annotations

Any process that modulates the frequency, rate or extent of transcytosis.

Identifier: GO:1904298
Parent terms: is a regulation of multicellular organismal process; is a regulation of vesicle-mediated transport
Regulates: regulates transcytosis
Child terms with annotated genes: positive regulation of transcytosis (2)
Aspect: biological process
Evidence codes: IEA electronic annotation; ISO sequence orthology

Genes annotated directly (1):
- Pllp (plasma membrane proteolipid): involved in, IEA; ISO

Further genes annotated to more specific terms (2):
- Ptafr (platelet-activating factor receptor)
- Lrp1 (low density lipoprotein receptor-related protein 1)
